Organism: Homo sapiens
Source: ChEA3 tissue library, prostate
Content: genes co-expressed with the factor in samples of this tissue

Co-expressed genes (300):
ACOT11, NPIPB4, SMG1P7, ZNF875, ZNF814, WTIP, AP000347.2, SMG6, GTF2IRD2, ATXN3, GSDMB, ENOSF1, CFLAR, ZNF333, SLC22A5, CLK3, ECHDC2, TTLL3, C12orf76, CCDC125, RP11-437B10.1, AC009060.1, STAG3, KDM5D, DIP2C-AS1,
ZNF445, PCSK7, PIGL, ZNF562, LRCH3, CHD2, AL023806.1, POLR2J3, ZNF470, RRBP1, NPIPA1, RP11-124L9.2, ZNF587B, TACC2, HELB, OLA1P3, C2CD3, CNKSR3, KLF8, SECISBP2, ZNF841, PHYKPL, MIDEAS, RP11-10O17.1, RBM47,
RP11-631M6.3, APOL4, MYORG, AKR1B15, CARINH, CYB5R4, METTL21A, FGF13, SMAD2, GADL1, ZNF277, WDR27, ALG11, KLRD1, ZNF331, AOPEP, SYTL4, RP11-188C12.2, ARID1B, TRIM56, SPATA31G1, ZNF83, AL136097.1, AC073333.1, SLC27A1,
ALPK1, CFAP70, KCNK6, REV3L, TVP23C, CHST12, MAGI2, ATP6V0A1, GARRE1, KYNU, NKTR, IRGQ, RILPL2, ATXN1, RP11-308D16.2, TSSC2, ANKLE1, DPY19L2P2, ERVW-1, L3MBTL1, CATSPERG, UNC80, ZMAT1, PDE6A, SLC27A5,
NADSYN1, STK33, ATXN2, UBAP1L, SSBP2, ANKS3, ARL10, BAZ2B, ZNF793, C4BPB, ZNF440, ZFP36, SLC35E3, SPATA6L, FOSB, VMP1, NDEL1, MRNIP, RGPD5, NIBAN3, SHROOM4, REL, SLC22A20P, ZNF506, NPIPB5,
AC079753.4, VPS53, SLC14A2, MAP3K12, P2RX4, FAM241A, SLC25A27, C15orf40, SHPRH, ZNF26, GTF2IRD2B, ARHGAP8, RASEF, CDKL5, CATSPER2, ZNF224, RP11-9J18.1, HOOK3, MBD5, AMN1, ZNF417, EGR3, ZSCAN30, ADGRE2, TPCN2,
LARGE1, GARNL3, HINFP, SMG1, PAPPA, ZNF667, EZH1, PLEKHM1P1, TCAF2, PHLDB1, TSHZ2, GPRASP1, IRF1, SMG1P3, STARD9, MTRFR, FAM221A, GOLGA2P5, CACNB4, ZNF891, CSPG4P12, LRRTM2, ADAMTS4, KCNJ5, PLEKHA5,
LINC02898, INO80C, TTC7B, NBPF9, TCF7, AC008072.1, MLYCD, ASPG, WDR73, AHI1, MNT, HLA-L, ABCA9, TCTN1, AC010240.2, SFI1, ACSF3, POLR2J2, KALRN, ANKRD36, CA5B, MDM4, AGO3, SYNE1, ADCY2,
CTC-281F24.3, RGPD6, CBFA2T2, ZNF670-ZNF695, RUFY3, TBCK, POU5F2, TEP1, ZNF587, ZSCAN18, TRIM38, HYPK, ZNF200, AC017081.1, AC017081.3, DIP2A, SETBP1, ZFP14, NBPF19, PHF21B, ADAMTSL4, FAM120B, CCDC40, NPHP3, CLN8,
GABPB2, SMG1P1, OGG1, ATP9B, CC2D2A, PMM2, B4GALNT2, ICA1L, STAG3L5P, ZNF767P, NRDE2, NEDD4, NOPCHAP1, DMD, ACAP1, AF111168.1, PPP1R13B, MTO1, RGS12, OPHN1, NUTM2G, ZNF519, LRRC37A3, TAC4, RP11-307A17.2,
ZNF552, ZNF483, RREB1, FRMD4A, KIR3DX1, ARIH1, ZNF493, AP4S1, AAK1, SPACA6, NPAP1, GTF2IP7, TMEM212, CCDC30, ZNF571, RP11-455G16.1, GTPBP1, CAPS2, FAM131A, SLFN12L, WSB1, NRIP2, SZT2, TET2, SPDYE16,
RIC3, RORA, ZNF471, GALR1, RP11-347C12.1, HLA-DQA1, N4BP2L2, SAMD4B, RPAP2, ATXN7, TNRC6B, SBF2, CYB5R5, ZNF532, ARL17B, ZNF431, CRYBB2P1, PEAK1, FAM227A, MYO1F, NHSL2, BEST1, SPDYE15, CRISPLD2, EVL

Transcription factor: ZNF274 (zinc finger protein 274)
